Gene list: MP_DELAYED_BLASTOCYST_HATCHING_FROM_THE_ZONA_PELLUCIDA
Species: Mus musculus
Database: MSigDB 2026.2.Mm, Mammalian Phenotype Ontology
Description: the hatching of the cellular blastocyst from the zona pellucida, the thick solid transparent outer membrane that surrounds the developing ovum and embryo prior to implantation, occurs later in development than expected
Exact source: MP:0003695

Members (5):
Brf1 Hinfp Pprc1 Sall4 Vezt
